autosome (GO:0030849)
Caenorhabditis elegans, WormEnrichr library Coexpression Predicted GO Cellular Component 2018

Set type: genes predicted for the term from their co-expression with genes already linked to it

Genes (21):
- rpb-3 (DNA-directed RNA polymerase RpoA/D/Rpb3-type domain-containing protein)
- cas-2 (C-CAP/cofactor C-like domain-containing protein)
- rfc-3 (Replication factor C subunit 3)
- mei-1 (Meiotic spindle formation protein mei-1)
- snpc-1.2 (SNAPc (Small Nuclear RNA Activating Complex) homolog)
- gld-3 (Defective in germ line development protein 3)
- rga-3 (Rho-GAP domain-containing protein)
- act-2 (Actin-2)
- wago-1 (Argonaute protein wago-1)
- smc-6 (Structural maintenance of chromosomes protein 6 homolog smc-6)
- rad-51 (DNA repair protein RAD51 homolog)
- pig-1 (Maternal embryonic leucine zipper kinase)
- wee-1.3 (Membrane-associated tyrosine- and threonine-specific cdc2-inhibitory kinase wee-1.3)
- tdpt-1 (5'-tyrosyl-DNA phosphodiesterase)
- mre-11 (Double-strand break repair protein mre-11)
- dscc-1 (Sister chromatid cohesion protein DCC1)
- cyk-4 (Rac GTPase-activating protein 1)
- mut-7 (Exonuclease mut-7)
- scc-1 (Sister chromatid cohesion protein 1)
- plk-1 (Serine/threonine-protein kinase plk-1)
- chk-1 (Serine/threonine-protein kinase chk-1)
